Organism: Drosophila melanogaster
Source: Gene Ontology annotations
Aspect: biological process
Evidence codes: IBA biological aspect of ancestor

Genes annotated directly (1):
- ninaB (neither inactivation nor afterpotential B): involved in, IBA

GO term: carotene catabolic process
The chemical reactions and pathways resulting in the breakdown of carotenes, hydrocarbon carotenoids.
Identifier: GO:0016121
Synonyms: carotene breakdown; carotene catabolism; carotene degradation
Parent terms: is a carotene metabolic process; is a terpene catabolic process
